# ZIC1 (Zic family zinc finger 1)

Organism: Homo sapiens
Source: ChEA3 tissue library, retina
Content: genes co-expressed with the factor in samples of this tissue

Co-expressed genes (300):
ZIC4, CRB1, ID4, LRP2, CDON, OLFM3, RSBN1, FZD3, FOXI3, ACVR2A, MEIS1, LCA5, CTNNBIP1, ELF2, MAGI3, SSBP2, PPM1L, HMX1, ECEL1, ZNF518A, REPS1, NXPH2, SENP6, USP47, CLRN1,
CADPS2, NKAIN2, PPM1A, SP4, ICA1L, C1QTNF3, CNTN4, PCM1, PCMTD1, DDX6, BLTP1, NLGN1, SIX6, PKDCC, SYT9, RSBN1L, C1QTNF3-AMACR, UBXN10, FGD4, PLEKHG1, DCLK1, COL2A1, NPY1R, FIGLA, CCDC191,
DACT2, SCAF8, RP11-213G2.3, MPP7, PTAR1, RPS27P25, UNC5C, DOP1A, HFM1, RP11-206P5.2, ZNF214, RUFY3, ZFAND4, ALMS1P1, ABHD17B, COL23A1, PTPN4, DLL1, ZNF197, LRRIQ1, ADGRB3, COL25A1, CEP70, KCNMB4, TTC21B,
ARMC2, LRRC3B, NEK4, KLHL24, TET1, REV1, H2AZ2, NPAS3, RFX3, TXNDC16, NBEA, MED12L, EPB41L5, ZIC5, CDK13, BBIP1, STOX2, RGS22, AGO4, RIC8B, CADM2, DCLK2, TOP2B, ENKUR, ZNF644,
KDM3B, B3GALT1, NAT8, ZDHHC21, CFAP91, UBR3, PGGT1B, PTPRQ, PRDM13, ZNF608, FZD5, CA8, CDC14A, MATR3, ANGPTL1, LRGUK, SPON1, LRRTM3, TRIM36, MYO3A, PTPRG, CSPP1, IGSF11, IFT74, RNF180,
GRIA4, ARMC8, THAP9, SUGT1, LZTFL1, GTF2IRD2B, SDHAP1, HTR1F, ZBTB10, HDAC9, TRDMT1, DAPL1, PPFIA2, JAKMIP2, PPP1R9A, MAPK8, MEGF10, CFAP46, FRMD4B, MARCHF1, ERCC6L2, KIF27, ZBTB44, MICU3, WDFY3,
TTLL7, STAG1, SALL4P7, KDM5B, PDIK1L, CLASP2, KAT6B, RLF, PLCH1, EPHA3, SLAIN1, TMEM67, CADM1, GKAP1, SAXO6, PRKRA, CILK1, HACE1, VEZT, GPBP1, BRAF, DENND5B, THSD7A, CARF, CEP290,
CENPC, ATXN7L3B, DENND4C, ZNF660, PCF11, FAM13C, ANKRD46, PCCA, AKT3, CRBN, PRSS35, BRD10, CNOT6L, SWT1, ZNF514, ANKRD26, PIKFYVE, ARHGEF26, FTOP1, ZNF502, TMEM196, SETD2, PEX1, EML1, RAB28,
KLHL28, AFTPH, KIAA0232, P2RY12, ZNF510, EPM2A, PAN3, FBXO3, CCDC89, COP1, ZNF654, STXBP5L, IKZF2, PRKACB, TPTE2P5, CTNNB1, PLXNC1, CHD7, SNTG1, AC026348.1, KLHDC1, RNF144A, KMT5B, TBCCD1, BHLHE22,
ADGRL2, ZNF250, ARID4B, CEP44, HEATR5B, ZNF354C, MAP3K4, ST18, ZBTB20, P2RY1, RASAL2, NR2E1, TEKT2, FEZF2, FAM114A2, ZNF385D, FSD1L, ZNF10, CTNNA2, COL6A6, NYAP1, CASD1, TBCEL, BMS1P7, ELP4,
ASTN1, FBXL5, AMY2B, DYNC2H1, PCDH9, WDR17, CLASP1, GXYLT1P6, RAPGEF2, STRBP, TRIM2, UNC13B, MPDZ, MATCAP2, FAM185BP, KHDRBS2, ZNF25, KCNA3, POU2F1, SEMA3A, ADGRL3, PURG, GRB10, DCHS2, RGS16,
EPC2, SNHG33, CSRNP3, ZNF484, PHF3, AASDH, ASAH2, CASP8AP2, TRIM24, RP11-50E11.2, ZNF292, RP11-351I21.7, TBL1XR1, ZGRF1, PIK3R4, ATAD2B, RP3-406A7.5, ZNF638, NCOA2, INSYN2A, PIK3CA, FOXP2, B3GALT2, MAP2, PCDHB4
